# Rubinstein Taybi like syndrome

Organism: Homo sapiens
Source: Enrichr library Rare Diseases AutoRIF Gene Lists
Set type: genes associated with a disease
Resource: https://amp.pharm.mssm.edu/geneshot/

Genes (30):
- ATR (ATR checkpoint kinase)
- BMP2 (bone morphogenetic protein 2)
- BMP7 (bone morphogenetic protein 7)
- CHD7 (chromodomain helicase DNA binding protein 7)
- CREB1 (cAMP responsive element binding protein 1)
- CREBBP (CREB binding lysine acetyltransferase)
- DNMT3B (DNA methyltransferase 3 beta)
- EP300 (EP300 lysine acetyltransferase)
- FBN1 (fibrillin 1)
- GLI3 (GLI family zinc finger 3)
- GNMT (glycine N-methyltransferase)
- IGFALS (insulin like growth factor binding protein acid labile subunit)
- MITF (melanocyte inducing transcription factor)
- MSX2 (msh homeobox 2)
- NIPBL (NIPBL cohesin loading factor)
- NR0B1 (nuclear receptor subfamily 0 group B member 1)
- NSD1 (nuclear receptor binding SET domain protein 1)
- PAX2 (paired box 2)
- PAX3 (paired box 3)
- PAX6 (paired box 6)
- PDK1 (pyruvate dehydrogenase kinase 1)
- POU1F1 (POU class 1 homeobox 1)
- POU3F4 (POU class 3 homeobox 4)
- RHO (rhodopsin)
- RUNX2 (RUNX family transcription factor 2)
- SERPINF1 (serpin family F member 1)
- SOX10 (SRY-box transcription factor 10)
- SOX9 (SRY-box transcription factor 9)
- TNC (tenascin C)
- WT1 (WT1 transcription factor)
